# PSMD12

Organism: Homo sapiens
Source: Enrichr library Enrichr Submissions TF-Gene Coocurrence
Set type: genes that most often occur with a transcription factor in gene lists submitted by users
Resource: http://amp.pharm.mssm.edu/Enrichr

Genes (299):
ABCE1, ACLY, ACTB, ACTG1, ACTR2, ACTR3, AHSA1, ALDOA, ANXA2, ARF4, ATP1A1, ATP1B1, ATP2A2, ATP5F1A, ATP5F1B, ATP5F1C, ATP5PB, BHLHE40, BUB3, BZW1, C1QBP, CACYBP, CANX, CCT2, CCT3,
CCT4, CCT5, CCT6A, CCT7, CCT8, CDK1, CFL1, CLTC, CNBP, CSDE1, CSE1L, CTDSP2, CTNNB1, CTPS1, CUL3, CYCS, DDOST, DDR2, DDX1, DDX21, DDX3X, DDX5, DEK, DHX15, DHX9,
DKC1, DNAJA1, DYNLL1, EEF1A1, EEF1G, EEF2, EIF1, EIF2S1, EIF2S2, EIF3A, EIF3B, EIF3D, EIF3E, EIF3I, EIF4A1, EIF4A2, EIF4A3, EIF4G1, EIF4G2, EIF5, EIF5A, ELOC, ENO1, EPRS1, ERH,
ETF1, FEN1, FKBP4, FTH1, G3BP1, GAPDH, GARS1, GNL3, GPI, GSPT1, GTPBP4, H2AZ1, HAT1, HINT1, HMGB2, HNRNPA2B1, HNRNPAB, HNRNPC, HNRNPD, HNRNPH1, HNRNPK, HNRNPM, HNRNPU, HPRT1, HSP90AA1,
HSP90AB1, HSP90B1, HSPA4, HSPA5, HSPA8, HSPA9, HSPD1, HSPE1, HSPH1, IARS1, ILF2, IPO5, KARS1, KIF5B, KPNA2, KPNB1, LDHA, LGALS1, LRRC59, MAD2L1, MAT2A, MCM2, MCM3, MCM4, MCM6,
MCM7, MDH2, MRPL41, MRPS12, MRPS7, MTHFD1, MYH10, NAP1L1, NARS1, NCKAP1, NCOA3, NME1, NOP56, NOP58, NPM1, NUCLEOLIN, NUDC, ODC1, P4HB, PA2G4, PABPC1, PAICS, PARK7, PARP1, PCBP1,
PCNA, PDIA3, PDIA6, PFN1, PGAM1, PGK1, PHB1, PHB2, PITRM1, PKM, POLR1B, POLR1G, PPA1, PPIA, PPP2CA, PRDX1, PRKAR1A, PRMT1, PRNP, PSMA1, PSMA2, PSMA3, PSMA4, PSMA5, PSMA6,
PSMA7, PSMB1, PSMB2, PSMB3, PSMB4, PSMB5, PSMB6, PSMB7, PSMC1, PSMC2, PSMC3, PSMC4, PSMC5, PSMC6, PSMD1, PSMD11, PSMD13, PSMD14, PSMD2, PSMD3, PSMD4, PSMD6, PSMD7, PSMD8, PTBP1,
PTGES3, RAB1A, RACK1, RAN, RANBP1, RARS1, RBBP7, RPL10A, RPL11, RPL12, RPL13, RPL13A, RPL14, RPL18, RPL19, RPL23, RPL24, RPL27, RPL3, RPL4, RPL5, RPL6, RPL7, RPL8, RPLP0,
RPS11, RPS13, RPS14, RPS15A, RPS19, RPS2, RPS24, RPS25, RPS26, RPS27A, RPS3, RPS5, RPS6, RPS8, RPS9, RPSA, RRM1, RRM2, RSL1D1, RTN4, RUVBL1, RUVBL2, SERBP1, SET, SFPQ,
SKP1, SLC25A3, SLC25A5, SLC3A2, SNRPA1, SNRPB, SNRPD1, SNRPD2, SOD1, SQSTM1, SRSF1, SRSF2, SRSF3, SRSF7, SSB, STIP1, STRAP, SYNCRIP, TARS1, TCP1, TFRC, TMPO, TOP1, TOP2A, TPI1,
TPM3, TRA2B, TRAF3, TUBA1A, TUBA1B, TUBA1C, TUBA4A, TUBB, TUBB4B, UBC, UBE2N, USP14, VCP, VDAC1, VDAC2, VIM, XPO1, YBX1, YWHAB, YWHAE, YWHAG, YWHAH, YWHAQ, YWHAZ
